# ZBTB42 (zinc finger and BTB domain containing 42)

Organism: Homo sapiens
Source: TransmiR v3, ChIP-seq

Level 1: binding at a predicted promoter (16):
hsa-mir-23a, hsa-mir-27a, hsa-mir-2467, hsa-mir-12136, hsa-mir-4999, hsa-mir-4793, hsa-mir-4441, hsa-mir-4440, hsa-mir-4489, hsa-mir-4485, hsa-mir-1302-3, hsa-mir-12127, hsa-mir-24-2, hsa-mir-1302-10, hsa-mir-4692, hsa-mir-7-3

Level 2: binding at a promoter supported by high-throughput data (4):
hsa-mir-5001, hsa-mir-2909, hsa-mir-6859-3, hsa-mir-1292
